SNAI2 (snail family transcriptional repressor 2)
Homo sapiens, ChEA3, GTEx co-expression library

Content: the 300 genes whose expression follows the factor's most closely across GTEx samples

Co-expressed genes (300):
DIRC1, CD109, TRAM2, FRMD6, PCOLCE, PCDH18, PCDHGB4, KIRREL1, ULBP1, HTR7P1, LINC01960, VGLL3, GPX8, OLFML3, VASN, TWIST1, COL6A3, LINC01787, PCDHGA11, LINC01117, MMP14, CMKLR2, TWIST2, CITED2, LNCTAM34A,
ULBP3, UTP25, RCN1, SBF2, BRIX1, FBN1, COL5A2, LINC01465, MME, GAS6-DT, EXT2, LINC01111, ADAMTS2, LINC00619, PAPPA, FAP, PRR16, HOXC8, LUADT1, TAF1B, IGF2BP2, DSEL, TRAM1, LINC01204, MYOF,
BCL2L2-PABPN1, AGAP2-AS1, MIR199A2, DSE, SLC1A5, PLAC1, CALU, ASCC3, RHBDD1, DKK1, CLEC11A, MED1, GPR176, CCBE1, INSYN2B, WNT5A, MDM2, FAF2, XPC, OR7E12P, ITPRIPL2, RECK, EIF2AK4, ACBD3, IL1RAPL2,
LINC01956, REV3L, TRIAP1, CYP7B1, LINC00519, PSMD5, EMC1, C6orf120, SRGAP1, ZZZ3, SEPTIN11, TMX3, LOX, LINC01426, ADAM9, FBN2, ADAMTS6, OR1Q1, ADM, TPM4, PCDHGA10, SHC1, AZI2, LAMC1, STEAP1,
COL1A2, YTHDF2, CTSK, POGLUT2, LINC00449, PTX3, FSTL1, CHAMP1, IFNE, SNAPC1, SLC38A2, LINC00941, TMEM119, YIPF5, PCDHGA7, SMG8, CSF1, RIMOC1, TMTC3, KCNK2, CHST14, CTHRC1, NCK1, LINC02104, KLHL9,
LINC01031, GDF5, FKBP10, CYP19A1, CCDC80, AJUBA, FKBP9, EDA2R, LINC02454, SPIN2A, ADGRA2, FAT1, BICC1, GUSBP5, SLC35B2, STEAP1B, LINC02015, NECTIN3, LINC00517, FZD6, NOTCH2, LINC00525, FN1, EVA1B, FKBP14,
CLMP, LINC02915, LINC01861, NT5E, COL1A1, HOXC-AS3, YY2, LOXL2, GTF2H1, RUNX2, XG, PXDN, XPOT, HOXC11, DCBLD2, GARS1, MYOSLID, HS3ST3A1, ZNF501, GNB4, RPSAP52, HEATR1, PCDHGA12, NIP7, ABL2,
FKTN, TNFRSF10D, DNM3OS, ANXA2, GOPC, STXBP5, LINC00960, POLH, HOXC6, LINC00601, LRP12, FOXD1, ARSJ, SNX18, IKBIP, SIM1, LINC00968, WASHC5, SHQ1, TMEM43, LINC00595, IGF2BP3, TNPO1, IARS1, SRY,
CDK4, PLOD3, HMGA2, LRRC8E, ABCE1, GOLGA5, DCAF13, EPRS1, GTF2H3, TRMT5, RCN3, PHAX, EPG5, UBE2Z, UTP23, OPN3, ANKRD28, ZNHIT6, SPTLC1, TIGD6, LAMB1, TAF2, TSSC2, PRKD1, CKAP4,
IL6ST, SRP72, DAB2, RPL7L1, ADAM12, CHML, BCL9L, CD276, LAMA4, PRKDC, CCL7, ACVR1, POFUT1, MRC2, HOXC-AS2, GNG12, CTTNBP2NL, C8orf48, MGAT2, VANGL1, LRP1, ALDH1L2, RAI14, KDELR3, LINC00452,
AASDH, GPNMB, NID2, RAD1, PRRC1, FAT4, METTL13, NIFK, FCF1, DOLK, ADAMTS12, LTBR, PLXNA1, TOR1A, GANAB, LINC02257, UTP20, UMPS, DHX33, TRAF3IP2, MIR4527HG, XXYLT1, RRAGC, HIF1A, PRIM2,
CDC42EP3, FZD2, GREM1, TMEM267, UTP14A, PALM2AKAP2, DNAJC14, RND3, IRS1, RASAL2-AS1, LINC02349, PRRX1, SWINGN, SLC24A1, KNOP1, MIR221, IGF2BP1, NHLRC1, COL3A1, HOXA1, RPP40, PTK7, PSG1, P3H4, EEA1
